enriched in B cells (VI) (M69)
Homo sapiens, Blood transcription modules (Li and others, 2014)

Genes (20):
- ABCB4 (ATP binding cassette subfamily B member 4)
- ADAM28 (ADAM metallopeptidase domain 28)
- BTLA (B and T lymphocyte associated)
- CD19 (CD19 molecule)
- CD200 (CD200 molecule)
- CD22 (CD22 molecule)
- CD72 (CD72 molecule)
- CD79A (CD79a molecule)
- CD79B (CD79b molecule)
- CR2 (complement C3d receptor 2)
- CXCR5 (C-X-C motif chemokine receptor 5)
- FCRL1 (Fc receptor like 1)
- FCRL2 (Fc receptor like 2)
- HLA-DOB (major histocompatibility complex, class II, DO beta)
- MS4A1 (membrane spanning 4-domains A1)
- P2RX5 (purinergic receptor P2X 5)
- PCDH9 (protocadherin 9)
- PLPP5 (phospholipid phosphatase 5)
- PTPRK (protein tyrosine phosphatase receptor type K)
- TSPAN13 (tetraspanin 13)
